Memory B cell, Blood, Chronic lymphocytic leukemia
Homo sapiens, CellMarker 2.0

Cell Ontology: CL:0000787
Papers: IGLV3-21 * 01 is an inherited risk factor for CLL through the acquisition of a single-point mutation enabling autonomous BCR signaling. Proceedings of the National Academy of Sciences of the United States of America 2020 (PMID 32047037)
Tissue: Blood
Condition: Chronic lymphocytic leukemia

Marker genes (2):
- CD40LG (CD40 ligand): experiment (PMID 32047037)
- IgD: experiment (PMID 32047037)
